# epidermal cell differentiation

Organism: Homo sapiens
Source: Harmonizome dataset GO Biological Process Annotations 2025
Set type: biological process
Association: gene-biological process associations from curated gene annotations
Measurement: association by literature curation

The process in which a relatively unspecialized cell acquires specialized features of an epidermal cell, any of the cells making up the epidermis. (Gene Ontology, GO_0009913)

Genes (57):
CDSN, SPRR2G, OVOL2, MBD4, JAG1, ST14, ANXA1, HDAC2, CTNNB1, OVOL3, ASAH1, DSPP, FOXI3, EREG, ADAM9, OVOL1, CLIC4, TGM1, IVL, TXNIP, GLI1, AKR1C3, OPN3, SCEL, KRT16,
PITX2, CERS3, CASP3, WNT16, PPP3CA, HDAC1, ACER1, EVPL, ERCC3, SPRR2B, GATA6, LORICRIN, EPHA2, FLG, GRHL2, USH2A, ERCC2, PIP5K1A, GLI2, SPRR1A, SPRR2F, TGM3, WNT5A, KRT10, POU2F3,
SPRR3, BCR, S100A7, CSTA, SPINK5, SPRR1B, UGCG

Link: http://amigo.geneontology.org/amigo/term/GO:0009913
